Organism: Mus musculus
Source: miEAA, miRTarBase mature

microRNAs (5):
- mmu-miR-200b-3p
- mmu-miR-340-5p
- mmu-miR-425-5p
- mmu-miR-208a-5p
- mmu-miR-466l-3p

microRNA set: Suz12
